Organism: Drosophila melanogaster
Source: FlyEnrichr library GO Biological Process GeneRIF Predicted zscore
Set type: genes predicted for the term from their co-expression with genes already linked to it

Genes (32):
Arf1, Cdc42, cindr, cpa, cpb, CycY, Dark, Dd, dos, drk, emb, ena, Ge-1, IntS14, koi, l(2)gd1, loco, MAPk-Ak2, Pak3, Pngl, Rab11, Rab35, sax, scra, Sec6,
spi, sqh, Ssu72, step, Strica, Vang, vimar

Gene set: cellular response to lipopolysaccharide (GO:0071222)
